protein methyltransferase activity (GO:0008276)
Caenorhabditis elegans, WormEnrichr library GO Molecular Function AutoRIF

Set type: genes linked to the term through PubMed papers that mention both

Genes (65):
age-1, ajm-1, anmt-1, ash-2, cbp-1, ccar-1, ccep-290, cec-3, cel-1, cep-1, comt-4, daf-12, daf-16, daf-2, daf-7, die-1, dpy-21, dpy-27, dpy-30, egl-1, elt-2, eng-1, epg-2, ergo-1, gfl-1,
henn-1, hpl-1, hpl-2, htz-1, lgg-1, lin-11, lin-12, lin-61, lsy-27, lys-4, mes-2, mes-3, mes-4, mes-6, metl-5, morc-1, nlg-1, nprl-2, nrx-1, pcm-1, pmt-1, prmt-1, prmt-5, prmt-7, prmt-9,
rbbp-5, rbr-2, rict-1, sepa-1, set-1, set-16, set-2, set-4, spd-2, spd-5, strm-1, trm-1, unc-4, wdr-46, wdr-5.1
